Organism: Mus musculus
Source: MSigDB 2026.2.Mm, Mammalian Phenotype Ontology

Members (55):
Acvr2b, Anks6, Ap1b1, Atmin, B9d2, Brd2, Ccdc39, Ccdc40, Cers1, Cfap45, Cfap53, Cfc1, Ciroz, Cited2, Dand5, Daw1, Dnaaf3, Dnaaf4, Dnah11, Dnah5, Dnai1, Drc1, Dynll1, Foxh1, Foxj1,
H13, Hhip, Ift140, Ift25, Ift27, Invs, Lama5, Lefty1, Megf8, Mgrn1, Mks1, Mmp21, Mns1, Mosmo, Nat8f5, Nek8, Nodal, Odad4, Pcsk6, Pierce1, Pitx2, Pkd1l1, Pkd2, Pskh1, Psme4,
Rpgrip1l, Sh3pxd2a, Tbc1d32, Zic2, Zic3

Gene set: MP_ABNORMAL_LUNG_POSITION_OR_ORIENTATION
the lung is displaced from the normal position and/or has an altered left/right orientation
Exact source: MP:0010853
